Organism: Homo sapiens
Source: DSigDB
Evidence: approved drug, PubChem bioassay activity

Targets (3):
- ACHE (acetylcholinesterase (Yt blood group)): Ki 0.06196 uM; IC50 0.3 uM; IC50 0.35 uM; IC50 0.5 uM
- AHR (aryl hydrocarbon receptor): AhR Potency (uM) 15.5454 uM; Potency 23.7101 uM
- BCHE (butyrylcholinesterase): IC50 0.17 uM; Ki 0.19247 uM; IC50 7.0 uM; IC50 7.3 uM

Compound: galanthamine
